# OBSTRUCTIVE SLEEP APNEA TRAIT (APNEA HYPOPNEA INDEX)

Organism: Homo sapiens
Source: Enrichr library GWAS Catalog 2025
Set type: genes mapped to variants associated with a trait
Resource: https://www.ebi.ac.uk/gwas

Genes (16):
CFAP20DC, DLC1, ENTPD4, GPR83, HDAC4, HOXD3, HOXD4, HS3ST4, MRE11, NBEA, SCN3A, SMCO2, SNTG1, STX8, VPS35L, ZNF641
